# LTF (lactotransferrin)

Organism: Homo sapiens
Source: ChEA3 tissue library, breast
Content: genes co-expressed with the factor in samples of this tissue

Co-expressed genes (300):
PIGR, SLC34A2, SOSTDC1, FOXI1, PI3, NOXO1, DEFB1, NGFR, IGFL1, IRX1, NEURL3, CCL28, NDRG2, WFDC2, PROM1, NTRK2, SLC28A3, BBOX1, GABRP, ZPLD1, NCMAP, CLDN10, MGP, LYNX1, TMPRSS11E,
SNORC, CRABP1, RP11-65B7.2, CXCL16, CX3CL1, RPTN, MMP7, MELTF, IL34, ATP6V1B1, TACSTD2, TRABD2B, CFTR, LOXL4, KIT, CA3, SORBS2, KLK10, SYNM, KRT23, CLDN8, ATP6V1G3, BBLN, SLPI, TMEM213,
KLK7, MMP12, GCHFR, FZD1, DEFA10P, VWA1, ASCL3, GNA11, RCAN2, PLA2R1, PTN, TMEM51, HADH, CEACAM1, DAB2IP, FZD7, ANO4, CITED4, NANOS1, KLK6, FAM20C, ALDH1A3, RASD1, KLK8, MYO5B,
GMDS, TAGLN, MFGE8, CDC42EP5, SMPX, KRT15, RBPMS, TFCP2L1, SOWAHB, STAC2, ACTBL2, PLEKHS1, CCL2, ARID5A, TRPV4, AGAP1, SOX9, TTC9, PADI2, KLK5, HAPLN3, TMEM238, PDLIM4, FGFBP2, CDC42EP1,
PCDH8, SLC5A1, RP11-206P5.1, SOX10, CEBPD, RCAN1, PDE4B, NCK2, CSRP1, C6orf15, HS3ST2, ARL4C, CTC-518B2.8, TLR2, RP11-302F12.1, RDH10, RP1-172H20.4, SAA2-SAA4, KDR, FAM3D, MTUS1, PRSS8, MIA, TMPRSS2, MRAS,
AC234582.1, MEX3D, CYB5R2, MYH9, MPC1, TNFAIP2, FJX1, MMP15, FAHD2A, CMTM7, KRT7, NCOA7, HSPD1P21, FUT2, DCHS2, TTC22, CLDN11, KLHL21, IRS2, SNX18, BHLHE41, FIBIN, MYL9, LIF, GPRC5B,
CD59, DGKI, ENTREP1, FGFBP1, XDH, F8A2, SAA2, LY6D, DLL1, RP11-467J12.4, PROM2, IFFO2, ARHGEF10L, RNF225, KAZN, RHCG, TPPP2, CCDC9B, CYYR1, ARVCF, SH3RF2, PYGB, EPHB3, BARX2, TPM1,
RNASE1, ADCYAP1, ATP5F1EP1, AC006262.11, VWA5A, SPRR3, ARSA, KLK11, ANXA11, SERPINA3, DGCR2, SRF, TRIM47, MPZL1, LY6E, TNFSF13, SLC25A23, FAM167B, MATN4, RP11-803B1.3, SFRP1, MGAM2, CDH19, CEBPB, NPM2,
EYA2, POPDC1, FCGBP, C17orf107, PLPP2, BACE2, RP11-170N16.2, FBXO32, GSTA1, CHI3L1, CNMD, SLC12A7, MESP1, DUSP8, RNF186, ST6GALNAC5, C11orf16, CGNL1, ITGB8, PLEKHF1, SBNO2, DAPK3, RASSF10, SPINK7, FMO2,
RP11-123J14.4, ZNF219, BTN1A1, SEMA6A, DENND2B, ADORA1, COBL, ETV6, GALNT11, PDZK1IP1, BCL3, ANKRD9, RAB43, CLDN4, SAV1, C1orf122, SLC66A2, LSP1P2, ZFP36L1, SHROOM3, PGBD5, CD8B2, SESTD1, WDTC1, LITAF,
ARRDC3, ARHGEF40, ZYX, TECPR2, SAA1, HPS1, AK5, CSNK1G2, SPINK5, YWHAH, STAT5A, SAT1, NCCRP1, RASAL1, MICALL1, CCL8, HES4, SAA4, TLR1, CEACAM7, MFSD6L, ZNF608, ATP13A2, ZNF853, STAT3,
STK11, S100B, TLE5, LALBA, RELB, DEFT1P2, PODXL, NFIB, CHI3L2, PGLS, DMRT2, PRRG2, ACTR1B, GIPC1, TICAM1, HS3ST1, C1RL, KLK9, ACSL1, ELF3, CEL, FRMD8, GPX1, MAP1S, LTBP2
